Organism: Gallus gallus
Source: Gene Ontology annotations
Aspect: biological process
Evidence codes: IEA electronic annotation

Genes annotated directly (1):
- FBXW7 (F-box and WD repeat domain containing 7): involved in, IEA

GO term: positive regulation of protein localization to mitochondrion
Any process that activates or increases the frequency, rate or extent of protein localization to mitochondrion.
Identifier: GO:1903749
Parent terms: is a regulation of protein localization to mitochondrion; is a positive regulation of protein localization
Regulates: positively regulates protein localization to mitochondrion
